Organism: Mus musculus
Source: Enrichr library ENCODE TF ChIP-seq 2015
Set type: target genes near binding peaks of a transcription factor in ChIP experiments
Resource: http://genome.ucsc.edu/ENCODE/downloads.html

Genes (1999):
0610040F04Rik 1110002L01Rik 1110038B12Rik 1110059E24Rik 1110065P20Rik 1500011B03Rik 1500015A07Rik 1600012H06Rik 1700001G11Rik 1700001L05Rik 1700016H13Rik 1700028E10Rik 1700030J22Rik 1700030K09Rik 1700045H11Rik 1700064M15Rik 1700065D16Rik 1700084E18Rik 1700113A16Rik 1810014B01Rik 1810055G02Rik 2310001K24Rik 2310033P09Rik 2310034G01Rik 2310057M21Rik
2310061I04Rik 2310068J16Rik 2410002F23Rik 2610020C07Rik 2610318N02Rik 2700049A03Rik 2700099C18Rik 2810001G20Rik 2810025M15Rik 2810408M09RIK 2900005J15Rik 3110001I22RIK 3110045C21Rik 3110070M22Rik 3830408C21Rik 4833418N02Rik 4930405A21Rik 4930467K11Rik 4930473A02Rik 4930502E09Rik 4930506C21Rik 4930563E22Rik 4930577N17Rik 4930593A02Rik 4931440P22Rik
5430405H02Rik 5430416N02Rik 6230400D17Rik 8430429K09Rik 9130401M01Rik 9330159M07Rik 9430038I01Rik A130010J15Rik A930005H10Rik A930016O22Rik AA465934 AA987161 Aacs Aars1 Aatf Abat Abca3 Abcc4 Abcf1 Abcg1 Abhd16a Abhd18 Acaa2 Acd Acot13
Acot2 Acox1 Acy1 Adamts17 Adat3 Adck1 Adi1 Adipor2 Adk Adora2b Adpgk Adra2a Adrm1 Aen Afg2a Afg3l2 Ago3 Agpat1 Agpat2 Agpat4 Agtpbp1 Agtrap AI413582 AI462493 AI837181
Aifm1 Aimp1 Aimp2 AK010878 Akap10 Akap8 Akap8l Akip1 Akr1b1 Aldh1l2 Aldh2 Aldh3a2 Alg13 Alg2 Alg8 Alkbh7 Alpk1 Alyref Amdhd2 Amer1 Amigo1 Anapc11 Anapc13 Anapc15 Anapc5
Ankle1 Ankmy2 Ankrd10 Ankrd37 Ankrd9 Anxa11 Anxa6 Ap1s1 Ap1s3 Ap2m1 Ap3m1 Ap5z1 Apbb3 Apex1 Aplp2 Aprt Aqp11 Aqp8 Arf1 Arf4 Arfgef2 Arfip1 Por Arfrp1 Arhgap12
Arhgap26 Arhgap30 Arhgap45 Arhgdia Arhgdig Arid1b Arl16 Arl2 Arl4d Armc6 Armc7 Arv1 Asb13 Asic4 Aspscr1 Asrgl1 Ass1 Asxl2 Atad1 Atad3a Atf6 Atf6b Atf7 Atg10 Atg14
Atg3 Atic Atl1 Atm Atosa Atosb Atp10d Atp23 Atp5mc1 Atp5mg Atp5mk Atp6ap1 Atp6v0b Atp6v0c Atp6v0c-ps2 Atp6v1c1 Atp6v1h Atp8b3 Atrip Atrx Atxn2 Auh Aurka Aurkb AW011738
AW209491 AW549877 Axin1 AY074887 Azin1 B3galnt2 B3galt4 B4galt7 B930059L03Rik B9d1 Babam2 Bag5 Bag6 Bak1 Banf1 Batf Batf2 Bax Bbof1 Bbs5 BC003965 BC005624 BC017643 BC018507 BC022687
BC023829 BC026590 BC048403 BC048644 BC051142 BC051226 BC055111 BC055324 Bcap29 Bcorl1 Bet1 Bfar Bhlha15 Bhlhe40 Bin2 Birc5 Birc6 Bloc1s6 Bms1 Bola1 Bop1 Brat1 Brd10 Brd3 Brd9
Brdt Brme1 Brwd1 Bsg Btbd8 Btf3 Btn2a2 Bub1b C030006K11Rik C030037D09Rik C130036L24Rik C1qbp C1rl C2cd2l C87436 C920009B18Rik Cabyr Cad Cage1 Calr3 Cand1 Canx Capza2 Carm1 Casp7
Catsper2 Cbll1 Cbs Cbx5 Cbx6 Cc2d1b Ccdc126 Ccdc159 Ccdc167 Ccdc180 Ccdc22 Ccdc43 Ccdc57 Ccdc61 Ccdc86 Ccdc87 Ccdc88c Ccdc9 Ccdc9b Ccnb1 Ccne2 Ccnf Ccng2 Ccno Ccnq
Ccny Ccs Cct8 Cd22 Cd46 Cd55b Cdadc1 Cdc25b Cdc37 Cdc73 Cdca2 Cdh15 Cdh24 Cdip1 Cdk20 Cdk4 Cdk7 Cdkl4 Ceacam1 Cebpzos Cecr2 Celf6 Cenatac Cenpo Cenpq
Cenpw Cep120 Cep162 Cep192 Cep295 Cep76 Cers1 Cetn3 Cfap119 Cfap68 Cfdp1 Cgas Chaf1a Chaf1b Chchd1 Chchd2l2 Chchd5 Chd1l Chid1 Chka Chlsn Chmp1b2 Chrnb2 Chst12 Chtf18
Chtop Ciao3 Cipc Cks1b Clcn7 Cldn34c1 Clec10a Clhc1 Clk2 Clk4 Clns1a Clpp Clptm1l Cltc Cluh Clybl Cmss1 Cmtr1 Cnn2 Cnnm2 Cnot4 Cnot8 Cnppd1 Cnpy2 Cnpy3
Cntrl Coa5 Coa7 Coa8 Cog7 Cog8 Coil Commd10 Commd3 Commd8 Commd9 Comt Comtd1 Cope Cops7a Cops8 Coq10b Coq2 Coq6 Coq8a Coro1b Cox10 Cox4i1 Cox6b2 Cox7a2l
Cpne7 Cpsf1 Cpsf3 Cpt2 Cript Crlf3 Crls1 Crtc1 Cryl1 Cs Cse1l Csnk1g3 Csnk2a1 Cst7 Cstb Ctdp1 Cth Ctsc Ctsd Ctsl Cul4b Cuta Cxcl10 Cxxc1 Cyp20a1
Cyp4f17 Cyp4f41-ps Cyth3 D030028A08Rik D16Ertd472e D2hgdh D330041H03Rik Dand5 Daxx Dazap1 Dbt Dcaf11 Dcaf17 Dcakd Dcp2 Dcph1 Dcps Dctn1 Dctpp1 Dcun1d5 Ddn Ddt Ddx10 Ddx11 Ddx24
Ddx27 Ddx31 Ddx41 Ddx46 Ddx5 Ddx50 Ddx51 Ddx55 Ddx56 Def6 Dek Dennd6a Depdc1a Depdc1b Depdc7 Derl3 Det1 Dgat2 Dhrs13 Dhtkd1 Dhx16 Dhx29 Dhx33 Dhx35 Dhx40
Dhx57 Diaph1 Diaph3 Dimt1 Dis3 Disp2 Dmac2 Dmac2l Dna2 Dnaaf19 Dnaaf5 Dnajc1 Dnajc13 Dnajc27 Dnajc8 Dnal4 Dnase1l1 Dnpep Dnttip2 Dohh Dok2 Dolk Dpagt1 Dph1 Dph3
Dph5 Dph6 Dpm2 Dpp7 Dpp8 Dpp9 Drap1 Drg2 Dscc1 Dsn1 Dtwd1 Dus3l Dusp12 Dusp7 Dusp9 Dvl2 Dxo Dxz4 Dync1h1 Dynll1 E130304I02Rik E2f1 E2f5 Ears2 Ecd
Ece2 Ecsit Eda Eef1a1 Eef1d Eftud2 Egln2 Ehd4 Ehhadh Eid1 Eid2b Eif1a Eif1ad Eif2ak2 Eif2b1 Eif2b5 Eif2s3y Eif3b Eif3d Eif3h Eif3i Eif4enif1 Eif4h Elac2 Elob
Elovl1 Elovl3 Elp1 Elp2 Emc1 Emc6 Emc8 Eme1 Emg1 Endov Enpp4 Entpd4 Entpd5 Entpd6 Hlf Ephx1 Eps15l1 Erap1 Ercc6 Ergic1 Erh Ero1b Errfi1 Espl1 Esrra
Etf1 Etv4 Evpl Ewsr1 Exosc10 Exosc2 Exosc5 Exosc7 Ext2 Extl2 Eya3 Ezh1 Ezr Faap100 Fads1 Faf1 Fam117b Fam120a Fam120b Fam149b Fam161b Fam221a Fam3a Fam50a Fam53a
Fam53b Fam78a Fam98a Fancb Fance Fancf Farp2 Farsb Fastkd3 Fbl Fbxl2 Fbxl20 Fbxl5 Fbxo10 Fbxo25 Fdxacb1 Fen1 Ferry3 Fez2 Firre Fkbp1a Flcn Flicr Fn3k Fn3krp
Foxj3 Foxk1 Frat2 Ftsj1 Ftsj3 Fubp3 Fundc2 G3bp1 G630025P09Rik G6pc3 Gaa Gab2 Gadd45gip1 Galnt1 Gata3un Gba1 Gclm Gdf1 Gdi2 Gdpd1 Gdpgp1 Gemin5 Gfer Gfpt2 Gga3
Ggct Ggnbp1 Gla Glo1 Glod4 Glt8d1 Gm12191 Gm16023 Gm16062 Gm16576 Gm16677 Gm16894 Gm1976 Gm2011 Gm20604 Gm20756 Gm2093 Gm2518 Gm527 Gm5547 Gm6329 Gm6644 Gmfb Gmpr2 Gnb1l
Gnl2 Gnl3l Gnpda1 Gnptg Golga2 Golim4 Golt1b Gorab Gorasp1 Gosr2 Got1 Gpalpp1 Gpatch11 Gpatch4 Gpc4 Gphn Gpn3 Gpr155 Gpr180 Gps2 Gpsm2 Gpx4 Grn Grpel2 Grwd1
Gtf2a1 Gtf2f2 Gtf2h3 Gtf2h5 Gtf2ird2 Gtf3c4 Gtpbp1 Gtpbp6 Guk1 Gusb H13 H2-D1 H2-K1 H2-L H2-M3 H2-Q6 H2-Q8 H2-T23 H2-T24 Habp4 Hacd3 Hadhb Harbi1 Hars1 Hars2
Hat1 Hbegf Hbp1 Hccs Hcfc1r1 Hcn3 Hdac10 Hdac2 Hdac5 Hdgfl2 Hdlbp Heatr1 Heatr3 Heatr5b Hemk1 Herpud2 Hexa Hexd Hey2 Hgs Hid1 Higd2a Hinfp Hint1 Hirip3
Hmgb3 Hmgn2 Hmgxb3 Hmgxb4 Hmox1 Hnrnpab Hnrnph2 Hnrnpk Hnrnpm Hnrnpr Homez Hook2 Hormad2 Hps1 Hs2st1 Hs6st1 Hsd17b10 Hsd17b12 Hsd17b7 Hsf1 Hspbp1 Htatsf1 Htra2 Hyls1 Hyou1
Iars1 Icam2 Ifitm2 Ifngr1 Ift88 Igbp1 Igf2r Ikbkg Il17ra Il1b Il4i1b Il6ra Ilf3 Ilk Ilkap Immt Imp4 Impdh2 Ino80 Inpp5k Insig1 Ints2 Ints4 Ints6l Intu
Ip6k1 Ipo4 Ippk Irak1bp1 Irak4 Irf9 Irgq Isg20l2 Isyna1 Itch Itpkc Ivns1abp Jade2 Jmjd6 Jmjd8 Jpt2 Jpx Jtb Kansl2 Kat2a Kat5 Kcnh4 Kcnh6 Elk1 Kcnq1ot1
Kctd13 Kctd5 Kdm3a Kdm5b Kdm5c Khdrbs1 Khk Khsrp Kif21b Kif4 Kifc1 Kifc5b Klf10 Klf11 Klf5 Klhdc3 Klhl28 Kpna1 Kpna3 Krtcap2 Kti12 Kyat1 L2hgdh Lamp1 Lamtor4
Las1l Lbr Lclat1 Ldb1 Lekr1 Lemd2 Leo1 Letmd1 Lhfpl5 Lhpp Lias Liat1 Lig3 Limd1 Lins1 Lipe Lipt2 Lman2 Lmbrd1 Lmf1 LOC100503496 LOC666331 Lonp1 Lonp2 Lpin1
Lrba Lrp11 Lrpprc Lrr1 Lrrc1 Lrrc39 Lrrc40 Lrrc45 Lrrc51 Lrrc58 Lrrc8a Lsm1 Lsm2 Lsm7 Lss Ltbr Ltv1 Luc7l Ly6g6f Ly75 Lyrm9 Lztfl1 Macrod1 Mad2l1 Mad2l1bp
Maff Mafg Magt1 Mak16 Man2a1 Man2c1 Manbal Map1lc3b Map2k3 Map2k3os Map2k6 Map4k3 Map4k5 Mapk7 Mapk8 Mapk8ip3 Mapre1 Marchf8 Mars2 Matcap1 Max Mbd3 Mblac2 Lpcat4 Mccc2
Mcfd2 Mcm2 Mcm8 Mcoln1 Mcph1 Mcrip1 Mcts1 Mdc1 Mdn1 Mea1 Mecr Med11 Med21 Med27 Med28 Megf9 Meiob Metrn Mettl18 Mettl2 Mettl23 Mettl25b Mettl4 Mettl8 Mfn2
Mfsd1 Mfsd2a Mfsd2b Mfsd8 Micos13 Micu2 Mief1 Mief2 Mien1 Mif Miga2 Miip Mims1 Mir1938 Mir1956 Mir484 Mir503hg Mir5132 Mir5135 Mir707 Mir713 Mirt1 Mknk1 Mks1 Mlf1
Mlh3 Mlx Mlxip Mmp17 Mmp27 Mmut Mns1 Mob3c Mocos Mgat2 Mogs Mon1a Morn2 Mpdu1 Pfn2 Mpnd Mrfap1 Mri1 Mrm3 Mrnip Mrpl11 Mrpl12 Mrpl14 Mrpl16 Mrpl2
Mrpl22 Mrpl27 Mrpl30 Mrpl37 Mrpl43 Mrpl47 Mrpl54 Mrpl9 Mrps10 Mrps16 Mrps17 Mrps18a Mrps26 Mrps27 Mrps28 Mrps35 Mrps5 Mrps9 Mrs2 Mrto4 Mms19 Msantd2 Msh2 Msto1 Mt1 Mtch1
Mtfmt Mthfd1 Mthfr Mtmr1 Mtmr6 Mtor Mtrr Mtx3 Mul1 Mybbp1a Mycbp Mycbp2 Mydgf Myl12a Mylip Myo19 Mzt1 Naa10 Naa30 Naca Naglu Nampt Nans Napa Nat10
Natd1 Naxd Nbeal2 Ncaph Ncbp2as2 Nck2 Nckap5l Ncoa5 Ncor2 Ndc1 Ndc80 Ndfip1 Ndor1 Ndrg1 Ndst2 Ndufa1 Ndufa11 Ndufa13 Ndufa7 Ndufaf5 Ndufb11 Ndufb5 Ndufv2 Ndufv3 Nek4
Nek9 Nelfe Nemp1 Neu1 Neurl2 Nfe2l1 Nfs1 Nfya Nifk Ninj1 Nip7 Nit1 Nkiras1 Nme2 Nme4 Noa1 Nob1 Noc3l Noc4l Noct Nol11 Nol6 Nol8 Nono Nop16
Nop2 Nos1ap Notch2 Noxo1 Npat Npcd Nr1d2 Nr4a2 Nr5a2 Nrtn Nsfl1c Nsmce2 Nsun2 Nsun3 Ntf5 Nthl1 Ntmt1 Ntpcr Nubp1 Nubp2 Nucleolin Nudcd2 Nudcd3 Nudt18 Nudt9
Nufip1 Nup155 Nup188 Nup205 Nup54 Nup62 Nup85 Nup93 Nup98 Lnpk Nxt2 Obi1 Odad4 Odc1 Ogdhl Ogfr Ola1 Osbpl1a Oser1 Osgep Osm Otub1 Otud3 Otud4 Otulin
Oxnad1 P2rx4 P4ha2 P4hb Pabir2 Pabpc4 Pacc1 Pacs1 Paics Paip2b Pak1ip1 Papola Paqr4 Pard6a Park7 Parl Parp1 Parp11 Parp12 Parp6 Paxbp1 Pbdc1 Pbxip1 Pcbd2 Pcgf6
Pcx Pcyox1 Pcyt1a Pcyt2 Pdcd11 Pdcd2 Pdcd2l Pdhb Pdia2 Pdia4 Pdia6 Pdk3 Pdlim5 Pdp2 Pdpk1 Pdpr Pdrg1 Pdss1 Pdxdc1 Pdxk Pdxp Pdzd11 Pebp1 Pecr Pepd
Per2 Pex10 Pex19 Pex6 Pfas Pfdn2 Pigf Pgghg Pgk1 Pgls Pgp Pgrmc2 Phb1 Phb2 Phc1 Phf19 Phf20 Phf6 Phospho1 Phtf1 Phtf1os Phtf2 Pi4kb Pigg Pigw
Pik3ap1 Pim2 Pin4 Pinx1 Pip5k1c Pisd Pitrm1 Pkmyt1 Pknox1 Pla2g6 Plaat3 Platr4 Plcg2 Plekhj1 Plin3 Plk3 Plxna3 Pmf1 Pmm2 Pms2 Pnpla7 Pnpo Pogk Poglut2 Pola2
Pold2 Poldip2 Pole4 Polh Rpa2 Polr1d Polr2e Polr2k Polr3a Polr3b Polr3f Polr3k Polrmt Pom121 Pomt1 Pop7 Ppa1 Ppara Ppat Ppcdc Ppfibp1 Ppib Ppil1 Ppp1r14b Ppp1r21
Ppp2r2a Ppp3ca Ppp4r3a Pqbp1 Pradc1 Praf2 Prdm4 Prdx4 Prdx6 Prelid1 Prelid2 Prelid3a Prep Prkab2 Prkag2 Prmt3 Prmt7 Prodh Prokr1 Prorp Prorsd1 Proser1 Prr19 Prrc2a Prrg1
Prxl2a Psen2 Psma4 Psma5 Psma7 Psmb4 Psmb8 Psmc3ip Psmd1 Psmd12 Psmd9 Psme3 Psmg2 Ptcd2 Ptcd3 Pter Ptges2 Ptges3 Ptges3l Ptpa Ptpdc1 Ptpn2 Lars1 Ptprj Ptrh1
Ptrhd1 Purb Pus3 Pwp2 Pxt1 Pxylp1 Pycr1 Pycr2 Pyurf Qsox1 Qsox2 Qtgal Qtrt2 R3hcc1 Rab10os Rab11fip1 Rab11fip4os1 Rab12 Rab14 Rab24 Rab31 Rab3il1 Rab43 Rab5a Rab5b
Rab5if Rab6a Rabep1 Rabep2 Rabggta Rabl6 Rad50 Rad51b Rad9a Rad9b Radx Ralb Ralgapa2 Ramac Ran Ranbp3 Rangrf Rara Rasa2 Rasa3 Rasal2 Rasgrp2 Rassf1 Rb1cc1 Rbak
Rbbp5 Rbck1 Rbfa Rbm10 Rbm14 Rbm19 Rbm3 Rbm34 Rbm38 Rbm4 Rbm6 Rbsn Rcbtb1 Rcl1 Rdh13 Rec114 Recql Recql5 Reep6 Relb Reps2 Rest Rexo1 Rexo2 Rexo4
Rgcc Rgs19 Rgs2 Rheb Rhebl1 Rhobtb2 Rilpl1 Ring1 Riok1 Riok2 Ripk3 Rmi1 Rmi2 Rmnd5b Rnaseh2a Rnaseh2b Rnaset2a Rnd1 Rnf113a1 Rnf126 Rnf13 Rnf130 Rnf157 Rnf17 Rnf185
Rnf227 Rnf4 Rnf40 Rnft1 Rnh1 Rnmt Rnps1 Rock2 Romo1 Rpa1 Rpl10 Rpl13 Rpl13a Rpl15 Rpl23 Rpl23a Rpl28 Rpl30 Rpl37 Rpl39 Rpl7l1 Rpl9 Rplp1 Rplp2 Rpn1
Rpp38 Rps10 Rps11 Rps12 Rps2 Rps27a Rps28 Rps6ka2 Rps6ka4 Rps6ka5 Rpusd2 Rpusd4 Rrn3 Rrp12 Rrp15 Rrp36 Rrp9 Rrs1 Rsl1d1 Rsl24d1 Rsph3a Rsu1 Rufy1 Rusc2 Ruvbl1
Ruvbl2 Rwdd1 Rxylt1 Sac3d1 Sack1g Sae1 Safb2 Samm50 Sap30 Sap30bp Sapcd1 Saysd1 Scaf11 Scaf8 Scamp3 Scamp4 Scand1 Scfd2 Sco2 Scrn2 Sdad1 Sec11a Sec16a Sec31a Sec61b
Secisbp2 Selenbp1 Selenof Selenoh Selenok Selenow Selplg Senp3 Senp5 Sephs2 Sepsecs Serac1 Serbp1 Serf1 Serf2 Serpinb6a Sertad2 Setd3 Sf3a2 Sf3b3 Sf3b4 Sft2d1 Sft2d2 Sfxn3 Sgf29
Sgo1 Sgta Sh3gl1 Sh3kbp1 Shc1 Shpk Siah2 Sike1 Sil1 Skic2 Slc10a3 Slc12a7 Slc16a13 Slc17a5 Rfc1 Slc25a10 Slc25a13 Slc25a14 Slc25a16 Slc25a26 Slc25a32 Slc25a36 Slc25a46 Slc25a5 Slc25a51
Slc25a53 Slc26a2 Slc29a2 Slc2a6 Slc30a5 Slc30a6 Slc30a7 Slc33a2 Slc35a2 Slc35a4 Slc35b2 Slc35e1 Slc35e3 Slc36a1 Slc38a12 Slc38a6 Slc38a9 Slc39a14 Slc39a6 Slc41a1 Slc46a1 Slc4a7 Slc51a Slc52a3 Slc60a1
Slc60a2-ps2 Slc61a1 Slc75a1 Slc7a3 Slc7a6 Slc7a6os Slc9a8 Slk Sltm Smarcc1 Smc2 Smc3 Smchd1 Sms Smyd2 Smyd4 Snai3 Snd1 Snhg10 Snhg17 Snhg20 Snhg9 Snn Snora17 Snora78
Snord55 Snrnp25 Snrnp48 Snrpa Snrpc Snx12 Snx18 Snx20 Snx21 Snx32 Snx8 Soat2 Acat2 Sord Spast Spata2 Spc24 Spcs1 Spdyaos Spdye4b Spg21 Spire2 Spmip4 Sppl2b Spring1 Spryd3
Spryd4 Spsb3 Srf Srfbp1 Srpra Srr Srrm2 Srsf1 Srsf11 Srsf2 Ss18l1 Ssr4 St13 St6galnac3 St6galnac4 St8sia4 Stamos Stard4 Stc2 Steep1 Stk26 Stk4 Stmn1 Stmp1 Stoml2
STRA13 Strap Stx12 Stx6 Stxbp2 Styx Suclg1 Suds3 Sugp2 Sugt1 Sumf1 Sumo3 Supt3 Surf1 Surf2 Susd1 Swi5 Swsap1 Syn1 Syncrip Synrg Syp T2 Tada1 Tada2b
Taf15 Taf1c Taf4b Taf8 Taf9 Tapbp Tarbp1 Tars2 Tbc1d15 Tbc1d20 Tbc1d24 Tbck Tbk1 Tbl2 Tbl3 Tcam1 Tceal8 Tcerg1 Tcn2 Tcof1 Tcp1 Tcp11l2 Tcp11 Tdp1 Tdp2
Tdrd3 Tdrd5 Tedc2 Tef Tefm Ten1 Tent2 Tfam Tfb1m Tfb2m Tfdp2 Tgfa Thada Thap6 Themis3 Thg1l Thnsl1 Thoc1 Thoc6 Thoc7 Thrap3 Thumpd1 Tial1 Timm10 Timm17b
Timm29 Timm44 Timm8a1 Timm9 Tle6 Tm9sf4 Tmbim1 Tmc6 Tmco6 Tmed1 Tmed7 Tmem107 Tmem109 Tmem11 Tmem120a Tmem120b Tmem143 Tmem147 Tmem179b Tmem186 Tmem201 Tmem203 Tmem205 Tmem230 Tmem234
Tmem250 Tmem42 Tmem63b Tmem86a Tmub1 Tnfaip1 Tnfaip2 Tnfaip3 Tnfrsf13c Tnfrsf22 Tnfsf9 Tnpo3 Tnrc6c Tom1l2 Tomm34 Top3a Tor1b Tpd52l2 Tpp1 Tpp2 Tpt1 Tra2a Traf4 Trap1 Trap1a
Trappc4 Trim11 Trim16 Trim25 Trim28 Trim35 Trim37 Trim44 Triobp Trip13 Trmt1 Trmt10c Trmt5 Trp53cor1 Trp53inp1 Trpc2 Trpv3 Trub1 Tsacc Tsc1 Tsc2 Tsfm Tsn Tsnax Tspyl3
Tsr1 Tsr2 Tsr3 Ttc13 Ttc27 Ttc3 Ttc38 Ttc7 Ttf2 Tubd1 Tubg1 Tug1 Tut1 Tvp23b Twnk Txlng Txndc11 Txnrd3 U2af2 U2surp Uba1 Uba6 Ubac2 Ubald1 Ubap2
Ubap2l Ubash3a Ube2b Ube2c Ube2d-ps Ube2d1 Ube3d Ubfd1 Uba52 Ubl4a Ubqln1 Ubr7 Ubxn11 Ubxn6 Ufm1 Ulk3 Unc119b Unc50 Unkl Upf2 Uqcc2 Uqcc5 Uqcrq Urgcp Uso1
Usp1 Usp10 Usp16 Usp2 Usp20 Usp28 Usp31 Usp4 Usp40 Usp6nl Uspl1 Utp18 Utp23 Uxt Vars1 Vars2 Vav2 Vdac1 Vdac2 Vegfa Vegfb Vgf Vkorc1 Vma12 Vma21
Vma22 Vmac Vps11 Vps16 Vps26a Vps26c Vps29 Vps33a Vps50 Vti1b Vwa1 Vwa8 Wars1 Washc4 Wdr18 Wdr19 Wdr25 Wdr3 Wdr38 Wdr45b Wdr46 Wdr47 Wdr48 Wdr55 Wdr70
Wdr73 Wdr75 Wdr81 Wdr89 Wdr90 Whr1 Wsb1 Wtap Xpo5 Rad51 Xrcc5 Yars1 Yif1a Yipf2 Yipf4 Yju2 Ypel2 Yrdc Ythdf1 Ywhae Zbed4 Zbed5-ps Zbtb2 Zbtb42 Zbtb43
Zbtb9 Zc3h12a Zc3h15 Zc3h18 Zc3hav1l Zcchc7 Zcchc9 Zdhhc1 Zdhhc14 Zdhhc17 Zdhhc3 Zdhhc9 Zfp101 Zfp119b Zfp13 Zfp142 Zfp160 Zfp213 Zfp219 Zfp263 Zfp266 Zfp280c Zfp316 Zfp335 Zfp346
Zfp367 Zfp389 Zfp39 Zfp40 Zfp438 Zfp446 Zfp451 Zfp457 Zfp472 Zfp507 Zfp51 Zfp523 Zfp54 Zfp566 Zfp593 Zfp595 Zfp598 Zfp62 Zfp623 Zfp64 Zfp655 Zfp661 Zfp688 Zfp7 Zfp706
Zfp719 Zfp729a Zfp738 Zfp747 Zfp747l1 Zfp786 Zfp81 Zfp82 Zfp871 Zfp933 Zfp94 Zfp948 Zfyve16 Zmat1 Znhit6 Znrd2 Zpbp Zpbp2 Zpr1 Zranb2 Zwint Zxdc

Set: MAX MEL cell line mm9
